# sucrose metabolic process (GO:0005985)

Organism: Homo sapiens
Source: miEAA, GO Annotations indirect mature

microRNAs (3):
- hsa-miR-32-5p
- hsa-miR-92a-3p
- hsa-miR-92b-3p
